Unipolar Depression
Homo sapiens, DisGeNET, all sources

UMLS: C0041696
Class: Mental or Behavioral Dysfunction

Score 0.3 or more (274):
DISC1, TPH2, BDNF, CRH, NR3C1, IL6, MTHFR, SLC6A4, NPY, S100A10, PTGS2, FGFR1, MORC1, RELN, CACNA1C, COMT, CREB1, CRP, ACE, FKBP5, HTR1A, HTR2A, MAOA, ABCB1, SLC6A2,
TNF, TPH1, CYP2D6, IL1B, PCLO, DRD3, GNB3, HTR2C, CRHR1, DRD2, GSK3B, NR3C2, CYP2C19, IL10, CLOCK, SLC6A15, CNR1, FKBP4, GDNF, GRIA4, GRM5, GRM7, HP, MAOB, NTRK2,
POMC, S100B, DTNBP1, DAOA, CYP2C9, DBH, GAD1, HTR1B, IFNG, KCNK2, OXTR, REN, SST, TDO2, PDLIM5, ADCY7, APAF1, CUX1, DLG3, DLG4, DRD4, EGF, ESR2, FGF2, GCH1,
GRIA2, GRIK4, HSPA4, HTR3A, PTPRR, SAT1, SNAP25, TRH, HTR3B, HOMER1, IKBKE, MYT1L, EHD3, GDE1, LHPP, DCANP1, DGKH, MIR1202, ACP1, ADCY5, APRT, ARRB1, ARSA, ATP7B, AVP,
CCND1, BCL9, BCR, BDKRB2, BMP7, CAT, CDH7, CHRM3, CREM, CRHBP, CSF2RB, CTLA4, CTNND2, DRD5, EGFR, EMP1, ERBB3, FAAH, FMR1, GFAP, GJA1, GRM1, HSPA1A, HSPA1B, IFNA1,
IL2RA, ITIH1, KPNA3, LRP1, LSAMP, LTA, M6PR, MDM4, MIF, NDUFV2, NEFL, NOS1, NTF3, NTRK3, NR4A2, OAS2, SERPINE1, PAWR, PCNT, PDYN, PON1, POU3F1, MAP2K1, PTX3, CCL2,
SGK1, SLC1A6, SLIT3, TEF, TFCP2, TH, VIP, LRP8, REEP5, KMO, PEA15, KALRN, ARTN, QKI, GABBR2, MED12, HDAC5, RNF41, AKAP8, TOMM40, DEAF1, PLCB1, CNTNAP2, DISC2, IL19,
NTM, GMIP, DDIT4, GNB1L, CC2D1A, MCTP2, PROK2, NPAS3, PINK1, FOXP2, ACSM1, FREM3, CMYA5, HSPA12A, MDGA1, IFNL3, TSNAX-DISC1, ADORA2A, ADRA1A, ALB, ANPEP, CAMK2A, CCKAR, CD34, CDKN2A,
CNP, CNR2, CSF3, DDC, DLG2, EIF4B, ENPEP, ACSL4, MTOR, FTH1, FTL, GLO1, GNB1, GSK3A, HIF1A, HLF, HSPA1L, HSP90AA1, HTR7, IFNA2, IL11, CXCL10, INS, IRF7, KDR,
LDHA, MAP2, MMP8, NCAM1, NDUFV1, NELL1, NPY1R, OXT, PFKFB3, PLG, PRKCB, PSMB4, CCL24, SELP, SLC6A13, SOD1, SOX9, SSTR5, VAMP2, TERT, TG, TYK2, ZBTB16, GALR2, PROM1,
SEC24C, EDEM1, HDAC9, RAPGEF5, HPSE, IL24, CADM1, ABI3BP, FOXD3, TBX21, IL20, PDE11A, TLR7, SRRT, GHRL, GLT8D1, KYAT3, SLC17A6, SLC5A7, RAPH1, DIXDC1, UCN3, PRIMA1, MIR30E

Score 0.1 to 0.3 (52):
HAP1 NRG1 ZBTB20 APBB2 CACNA2D1 CSE1L CSTF3 DGKG DCC DEFB1 FHIT FYB1 TNC KMT2A MSRA OPCML RASGRF2 STAR UTRN VEGFA TUSC3 SSPN DOCK4 PLEKHM1 ADAMTS6
BAZ1A ZHX3 PHF3 SEC11A SNED1 DELEC1 NLK CNTN5 CELF4 ZSCAN31 BHLHE41 ZNF93 TFAP2D ATP5MK NAV3 SNX29 SPSB4 MTERF4 C4orf33 ANKRD19P LINC01618 ADAMTS16 KSR2 XKR6 RFESD
EYS LINC01592

Score below 0.1, mostly text-mined (315):
APOE, P2RX7, HCRT, LEP, LOC110806262, ESR1, REM1, ECT, ANK3, TSPO, ELK3, EPHB1, OPRM1, PAEP, SLC6A3, KL, DST, GAD2, HTR5A, IGFBP2, IL1A, SLC1A2, SMPD1, VGF, SIRT1,
ZNF804A, NLRP3, ADCYAP1, AHR, AR, BCL2, BMP1, CALCA, CECR, CHRM2, CHRNA4, CRHR2, CRY1, GRIN2B, GRM3, IL2, IL17A, NGF, NGFR, NRGN, NUCB2, PDE4A, PGC, PRL, RGS4,
SLC18A2, TNFAIP3, TSNAX, ENDOU, PDLIM7, ADIPOQ, SIGMAR1, SMUG1, GAL, SAGE1, EXOSC6, PROKR2, LRFN5, ASPNAT, MIR221, LINC02210-CRHR1, LOC107987479, AANAT, ABO, ADAR, ADARB1, ADCYAP1R1, ADRA2A, ADRB1, GRK2,
AQP4, AVPR1B, OPN1SW, BDKRB1, BMP5, CACNB2, CAD, CAMP, CASP1, CDK5, CDK9, CREBBP, CRY2, CSF2, CSNK1E, NCAN, CCN2, DEFA1, TIMM8A, NQO1, DLX4, DRD1, DUSP1, DVL3, EIF4EBP1,
ELAVL2, ENO2, EPO, ERBB2, ERBB4, ESRRB, FBN1, FBN2, FGF13, FUS, GABBR1, GABPA, GABRA3, GABRA6, GATA1, GCHFR, CBLIF, GLS, GLUL, GPM6A, GPER1, GRIA1, GRIA3, GRM4, GRM8,
PDIA3, HCLS1, HTT, HDAC2, CFH, HTR4, HTR6, IFNA13, IGF1, IGF1R, IGFBP1, IGFBP7, IL1R1, IL1RN, IL2RB, IL6R, IDO1, ISG20, ITIH3, LAMC2, LBP, LIG4, FADS1, LMX1B, LRP2,
MC1R, MECP2, MET, MFAP1, MMP7, MPO, ABCC1, MSH3, MT-CO2, NFE2L2, NOS3, NPAS2, NPY2R, NTSR1, NUP98, NVL, OGN, OPRK1, PEBP1, PCDH9, PDE4B, PDE9A, PLA2G2A, PLAT, PLAU,
PLCB4, PRKCG, MAPK3, PRNP, WNK3, PSMA2, PTGDS, PVALB, RAC1, BRD2, RPL34, SORT1, S100A12, CCL11, CCL22, CXCL5, SLC1A1, SLC1A3, SLC1A7, SLC2A1, SNCA, SP4, SYN2, TAC1, TACR1,
TAL1, TCF4, TCF3, TRD, TEP1, TGFB1, THOP1, TNFRSF1B, TPT1, TYMS, UCHL1, UCN, NR1H2, VCAM1, VDR, VLDLR, WFS1, XBP1, YWHAE, GLRA3, MLRL, BHLHE40, KHSRP, TNKS, TNFSF12,
PER3, TIMELESS, GPR50, NDST3, GRAP2, FADS2, CDYL, NR1D1, CDC42BPB, CARTPT, KEAP1, LPGAT1, WASF2, FLOT1, SEMA3A, NRG3, WASF3, CD160, PSIP1, TBC1D9, MCF2L, WWC1, SYNE1, COMMD3, NCS1,
CBX5, AMACR, NOX1, SIGLEC7, B3GAT1, SIT1, HPGDS, SGSM3, PYCARD, ARHGEF3, RXFP3, KCNK10, SIAE, PARP14, TESC, SLC38A7, ATF7IP, METTL3, TRPC7, LDAF1, GPR158, NLGN2, CLSTN2, FTO, TNIP3,
WDR26, PPP1R2C, TNKS2, ADAMTS10, MIXL1, SRRM4, TOX2, SLC22A16, OPN4, CAVIN3, PHF21B, RLN3, ERICH3, SLCO6A1, TMEM161B, ABCA13, PARP15, ANKK1, NEGR1, COPD, OR10A4, NANOS3, IGFBPL1, HCN1, MALAT1,
MIRLET7B, MIRLET7C, MIR132, MIR137, MIR149, MIR155, MIR183, MIR212, MIR34B, TNFSF12-TNFSF13, BDNF-AS, LINC00273, DEFA1B, PSORS1C3, MTCO2P12
